# protein tyrosine kinase activity

Organism: Arabidopsis thaliana
Source: Gene Ontology annotations
Aspect: molecular function
Evidence codes: EXP inferred from experiment; IBA biological aspect of ancestor; IDA direct assay; IEA electronic annotation

Catalysis of the reaction: ATP + a protein tyrosine = ADP + protein tyrosine phosphate.

Genes annotated directly (10):
- AT3G19100 (Protein kinase superfamily protein): enables, IDA PMID:29042542
- WEE1 (WEE1-like kinase): enables, IBA; IEA
- MKK2 (MAP kinase kinase 2): enables, EXP PMID:15225555; IEA
- SD1-29 (S-domain-1 29): enables, IDA PMID:31922267; IEA
- MKK5 (MAP kinase kinase 5): enables, EXP PMID:11875555; IEA
- SOBIR1 (Leucine-rich repeat protein kinase family protein): enables, IDA PMID:20081191; IBA; IEA
- AT2G24360 (Protein kinase superfamily protein): enables, IDA PMID:16429265
- YAK1 (YAK1-like protein 1): enables, IDA PMID:26452715; IBA; IEA
- SERK4 (somatic embryogenesis receptor-like kinase 4): enables, EXP PMID:19105183; EXP PMID:19124768; IEA
- SARK (Leucine-rich repeat protein kinase family protein): enables, IDA PMID:22034630

Genes annotated directly: enables, IEA (40):
AT2G43230 AT2G41970 BRI1 AT5G22050 AT5G56790 AT3G21340 XIP1 BAK1 FC2 MKK6 AT2G41820 AME3 MKK8 HT1 AT2G30730 MKK10 MKK9 HAE AT1G55200 MPK12 AT1G52310 PPK1 AT3G57770 CSK SERK1
AT5G59670 AT2G42640 AT1G52540 AT2G30740 AT1G72180 MKK3 BRL3 MEK1 MKK4 AT3G15890 FC1 AT1G06700 AT3G13690 MKK7 AT3G59350

Further genes annotated to more specific terms (11):
ANX1, ANX2, AT2G21480, AT2G23200, AT4G00300, AT5G38990, AT5G39000, AT5G59700, AT5G61350, FER, HERK1

Identifier: GO:0004713
Synonyms: protein-tyrosine kinase activity
Parent terms: is a protein kinase activity
Child terms with annotated genes: transmembrane receptor protein tyrosine kinase activity (25); non-membrane spanning protein tyrosine kinase activity (3)
